Organism: Homo sapiens
Source: miEAA, GO Annotations indirect mature

microRNAs (83):
- hsa-miR-3609
- hsa-miR-520a-3p
- hsa-miR-372-3p
- hsa-miR-4258
- hsa-miR-302d-3p
- hsa-miR-520b-3p
- hsa-miR-499b-5p
- hsa-miR-7108-3p
- hsa-miR-520c-3p
- hsa-miR-302c-3p
- hsa-miR-377-3p
- hsa-miR-4731-5p
- hsa-miR-1234-3p
- hsa-miR-6749-3p
- hsa-miR-26b-3p
- hsa-miR-7157-3p
- hsa-miR-183-3p
- hsa-miR-4713-5p
- hsa-miR-6849-3p
- hsa-miR-6737-3p
- hsa-miR-20a-5p
- hsa-miR-302b-3p
- hsa-miR-4524b-3p
- hsa-miR-6504-3p
- hsa-miR-548n
- hsa-miR-6807-5p
- hsa-miR-6506-5p
- hsa-miR-106b-5p
- hsa-miR-20b-5p
- hsa-miR-186-3p
- hsa-miR-520h
- hsa-miR-181b-5p
- hsa-miR-106a-5p
- hsa-miR-342-3p
- hsa-miR-526b-3p
- hsa-miR-548ah-5p
- hsa-miR-19a-3p
- hsa-miR-5589-5p
- hsa-miR-519d-3p
- hsa-miR-874-5p
- hsa-miR-302e
- hsa-miR-4729
- hsa-miR-5008-3p
- hsa-miR-664a-3p
- hsa-miR-4326
- hsa-miR-1228-3p
- hsa-miR-17-5p
- hsa-miR-4438
- hsa-miR-181d-5p
- hsa-miR-181a-5p
- hsa-miR-670-3p
- hsa-let-7d-5p
- hsa-miR-532-3p
- hsa-miR-6778-3p
- hsa-miR-619-5p
- hsa-miR-7151-3p
- hsa-miR-4796-3p
- hsa-miR-6884-3p
- hsa-miR-30a-5p
- hsa-miR-93-5p
- hsa-miR-5696
- hsa-miR-181c-5p
- hsa-miR-19b-3p
- hsa-miR-586
- hsa-miR-150-5p
- hsa-miR-302a-3p
- hsa-miR-7107-5p
- hsa-miR-373-3p
- hsa-miR-579-3p
- hsa-miR-5583-3p
- hsa-miR-8485
- hsa-miR-520d-3p
- hsa-miR-512-3p
- hsa-miR-548az-5p
- hsa-miR-500b-3p
- hsa-miR-2116-3p
- hsa-miR-664b-3p
- hsa-miR-6889-3p
- hsa-miR-520e-3p
- hsa-miR-98-5p
- hsa-miR-520g-3p
- hsa-miR-548t-5p
- hsa-miR-4262

microRNA set: positive regulation of protein localization to lysosome (GO:0150032)
